# cataract 30

Organism: Xenopus laevis
Source: Alliance of Genome Resources disease annotations
Evidence codes: IEA electronic annotation

A cataract that has material basis in heterozygous mutation in the VIM gene on chromosome 10p13.

Associated genes (3):
- vim.L (vimentin L homeolog): implicated via orthology, IEA based on VIM (Hsa)
- vim.S (vimentin S homeolog): implicated via orthology, IEA based on VIM (Hsa)
- vim.2.L (vimentin, gene 2 L homeolog): implicated via orthology, IEA based on VIM (Hsa)

Identifier: DOID:0110248
Synonyms: CATARACT 30, MULTIPLE TYPES; Cataract 30, pulverulent; cataract Coppock-like; Cataract, Nuclear Diffuse Nonprogressive; CTRCT30; Dusty cataract
Parent terms: is a autosomal dominant disease; is a cataract
